Organism: Homo sapiens
Source: DGIdb

Targets (4):
- EHMT2 (euchromatic histone lysine methyltransferase 2): DTC
- VDR (vitamin D receptor): DTC
- ALDH1A1 (aldehyde dehydrogenase 1 family member A1): DTC
- TDP1 (tyrosyl-DNA phosphodiesterase 1): DTC

Compound: N-DOCOSATETRA-7,10,13,16-ENOYLETHANOLAMINE
